Organism: Homo sapiens
Source: DSigDB
Evidence: PubChem bioassay activity

Targets (4):
- CYP2C9 (cytochrome P450 family 2 subfamily C member 9): Potency 0.7943 uM
- CYP2C19 (cytochrome P450 family 2 subfamily C member 19): Potency 5.0119 uM
- CYP1A2 (cytochrome P450 family 1 subfamily A member 2)
- PLA2G7 (phospholipase A2 group VII)

Compound: Dup 697
